Set: autoimmune disease of urogenital tract
Species: Homo sapiens
Database: Harmonizome dataset DISEASES Experimental Gene-Disease Association Evidence Scores
Description: A hypersensitivity reaction type II disease that is the abnormal functioning of the immune system that causes your immune system to produce antibodies or T cells against cells and/or tissues in the urogenital tract. (Human Disease Ontology, DOID_0060049)
Set type: disease
Association: gene-disease associations by integrating evidence from experimental studies
Measurement: genetic association by data aggregation from genome-wide association and other genetic association studies

Genes (24):
NAB1 DENND1B TNFSF15 SPIB EXOC3L4 CXCR5 CLEC16A MANBA IL12RB2 CAPSL RAD51B RPS6KA4 TNPO3 RPL3 TNFRSF1A IKZF3 TIMMDC1 POU2AF1 PLCL2 IL7R ELMO1 EIF4E FBXL20 STAT4
